# protein phosphatase 2A binding (GO:0051721)

Organism: Caenorhabditis elegans
Source: WormEnrichr library Coexpression Predicted GO Molecular Function 2018
Set type: genes predicted for the term from their co-expression with genes already linked to it

Genes (105):
ani-1 apc-1 aptf-3 ari-1.3 ari-1.4 athp-2 C27D9.1 cas-2 cdc-25.1 cdk-2 ced-3 chs-1 cku-70 cpb-3 cye-1 dcap-2 dna-2 dog-1 drp-1 drsh-1 dsh-2 dut-1 ergo-1 eri-1 exo-3
F40F8.11 F52B5.2 F56D2.2 fbxl-2 gla-3 gld-3 glh-3 glp-1 hat-1 him-18 him-6 hira-1 hop-1 icp-1 ify-1 ima-2 imb-2 imb-3 K12D12.5 klp-19 lex-1 mcm-10 mcrs-1 mes-1 mes-4
mex-1 mex-5 mig-5 mlh-1 mop-25.3 mre-11 msh-2 msh-6 mys-4 nmy-2 npp-10 npp-14 npp-9 orc-1 orc-5 par-4 pash-1 patr-1 plk-1 pold-1 pole-1 polh-1 puf-3 puf-7 rcor-1
rga-3 rme-2 rnp-8 rpa-1 rpn-2 scc-1 sep-1 sin-3 sinh-1 skpt-1 slx-1 smgl-2 snpc-1.2 spd-2 such-1 swsn-2.2 T16G12.6 tbc-2 tbcd-1 tim-1 uba-2 ubq-1 wago-1 wee-1.3 xpc-1
xpf-1 Y57A10A.31 ythc-2 zyg-12 zyg-9
